# NCIH1048

Organism: Homo sapiens
Source: Harmonizome dataset CCLE Cell Line Gene Expression Profiles
Set type: cell line
Association: gene-cell line associations by differential expression of gene across cell lines
Measurement: gene expression by microarray

disease: carcinoma; small cell lung cancer (lung primary) (Cell Line Ontology, CLO_0007979)

High expression (278):
POU2F3, POU2AF3, FBN3, PMS1, PITX2, C5orf58, NPHP3, SOSTDC1, PIRT, COL2A1, TPR, TUBB2B, RNPC3, CRYM, DLX5, LRAT, PSD2, CACYBP, NSUN7, ITPRID1, ENPP6, LRP1B, ZNF713, HOXC9, TMEFF2,
AHCTF1, AVIL, POU2AF2, FOXI1, MSTN, RO60, DDX46, C22orf31, ADGRB2, CEP350, CDH24, CENPF, ZNF721, RTKN2, HNRNPD, ZNF254, CCM2L, ACADSB, SRSF7, RGL1, HMX1, CENPL, SMYD2, ORMDL1, TIGD4,
NRTN, CDH22, KISS1R, DCP2, GLIS3, ZNF124, VPS45, GNAT3, SMR3B, SYCE3, B4GALNT4, KCNAB3, ARHGEF19, PCDH19, SPMIP5, METTL25, AASS, RGS13, HMX2, ZNF204P, RNF2, TFAP2B, BMX, ZNF280D, HPF1,
CDC73, ADNP2, NUP133, HDAC9, FAM111A, PROX1-AS1, SPART-AS1, AADAT, NUF2, HMGN5, ZNF232, FCN3, FANCL, DYNC1I1, ZNF415, SEPHS1, TSC1, TRIM36, ASPM, CPSF6, IL17RB, CERS6, HERC2, FAT3, ZBTB8A,
ZNF214, LOC148709, PPA2, FANCG, LPGAT1, ARNT2, ECEL1, AMY2B, ZNF669, OTX2, ZCCHC12, CHST9, SNRPE, KIF14, ZNF695, INTS7, ZNF620, SAMD5, CCKBR, CLUL1, LOC90834, LCORL, IVNS1ABP, ATXN10, ZNF594,
PRDX2, CEP295, PCDHB2, ETV7, RBMX, C9orf40, CEP78, DEK, USP46, PALMD, SRP9, PLA2G4A, MEGF11, C11orf58, CHST1, FHDC1, FAM13A-AS1, MORC1, SPC25, IPO9, CDK2AP1, CNOT2, SLC25A4, DARS2, COX20,
ALDH8A1, BRINP3, ALOX5, RHOBTB1, TRPC6, TET2, TRIM58, RELN, AZGP1, CXCL13, ELMOD1, PPIG, ISOC1, NRG3, FRA10AC1, NSG1, VASH2, AZI2, SKAP2, KRTAP3-1, NENF, TAMALIN, SMC1A, B3GALT1, SNRNP27,
PLRG1, IPCEF1, QRICH2, GGPS1, PAX6, LRRC57, PLPPR4, ZNF230, TMEM132C, ZCWPW2, CTXN1, GPM6A, CASP6, HAUS1, TLL1, HMGB1, SPSB4, KREMEN1, TSNAX, UBE2QL1, OTX2-AS1, AKAP5, KIF11, NCAPG, PCDH20,
STOX2, GRIK2, SGCZ, ZNF672, CATSPERE, CCSAP, GORAB, ODR4, CIB2, ANKS1B, DCHS1, EFS, PLA2G12A, LMO3, ZFHX3, CBLN2, TBX1, LINGO2, PDZRN3, TBCE, IMPG1, ARMH4, LOC100379224, CENPU, NUCKS1,
SPINK5, PSMC2, CFAP53, SHISA8, STARD6, LINC00242, GNPAT, PGBD1, ADH1B, ZNF83, ANXA1, FGF7, NUP58, CCAR1, COL15A1, FH, ZNF684, MUC7, PAK6, FGGY, MEX3A, SRP14, TTC13, KHDRBS1, LINC02145,
ATAT1, ARV1, ART3, SMO, MIR9-2HG, EP300, CSN3, ACSL1, NAA38, COMMD2, RBM46, DCAF12L1, ZNF439, SOX9, MSX2, ATP5PF, TRAPPC13, MTR, TMEM106C, EMILIN3, SNAP47, BATF3, TIMM17A, CASP3, CRLF1,
NAP1L5, C1orf115, ARPC5

Low expression (284):
UQCC4, LOC284632, PDHA2, RSRC1, SLC25A46, TRAV25, CCDC91, METTL22, C5orf47, NEAT1, MOG, GAN, ZNF354C, OXGR1, MSANTD4, LINC01554, TMCO1, PARN, PDE6H, SPATS1, SENP7, TSR3, PRSS1, ANKRD55, HEMGN,
ZNF10, IRAK1BP1, PSME3IP1, FNDC5, CIBAR1-DT, NUP210P1, CWH43, CHCHD5, FAM47A, SOD3, S100A11, TMEM208, MYOC, PTCHD4, LRRC3, NLRP3, SALL3, AMN1, MLH1, OGFOD1, UBE2Z, LRIF1, SARDH, TRPM1, TRIM4,
SLC9A5, KCTD5, KRTAP1-3, SLC7A6, SPATA12, TAFA1, HAPSTR1, ACSM5, TMEM35B, ZSWIM2, UBALD1, NEFL, LOC100507201, ATOSB, TULP2, HLTF, BTBD8, CACNG1, PMP2, BLCAP, ARFGAP1, ARSI, SLC1A5, C6orf89, CSF1,
PMM2, ITFG1, LOC100507513, PARP15, PCDHA5, UTY, BFAR, NXF5, MIR4500HG, RPL13, UPK1B, MYH1, GALR1, DUSP23, PTRH1, TBL3, ZNF473CR, ABCF3, CIAO2B, TRAF7, ZFP69B, SLC5A9, PCDHGB7, KIAA0087, LYLDT1,
EPM2AIP1, NLRX1, HERC1, TRPC7, ZDHHC7, SBSN, ZNF260, ESM1, PCDHA3, AFF1, SARS1, HMOX2, EDDM3A, IGSF1, PDE7B, PRG3, IFT70B, GVINP1, CLEC4C, GHSR, CTXN3, CFLAR-AS1, LOC100126784, DUS2, IZUMO4,
GSPT1, S100A1, HERPUD1, LOC285095, COL28A1, SYT16, GCSAM, DCX, THEMIS, LOC100505942, ADGRG7, ZNF891, CMYA5, MORN5, ANKRD31, ATP1A2, ZNF140, RPH3A, NUDT21, TMEM101, CST13P, RNASE7, FLII, GPR20, MAGI2-AS3,
MAN2C1, ASMT, UGT2B4, APRT, GNPTG, ACCS, TIGD7, LDAH, ADGRE5, MROH2B, WDR59, ZNF32-AS3, GABARAPL2, KDM3A, SLC25A32, STAT6, FAIM2, CDH7, RTP3, PHAF1, FCRL4, RHCG, ANKRD35, DYNLT3, TM9SF3,
STUB1, GIMAP6, PSENEN, TSPO2, GFOD2, PLXDC1, BECN1, UCP1, RAB9BP1, MAGIX, CLEC10A, LRRC46, ARHGEF1, PCSK2, TXNDC11, ARFGEF2, GTSF1, ABCG4, ALKBH3, TIPE2, DSC1, TRAF3IP3, THAP7-AS1, ERG, LINC02877,
LONP2, MPG, FLJ32154, SACS-AS1, GGN, KRTAP9-9, LOC100507616, LRRC31, PRDM7, ADGRA1, TXLNGY, PRR23E, CEP20, AP1G1, ZNF75A, PLA2R1, DEFB121, C1QA, KHDC1, MGST2, LOC286190, AARS1, MYLK3, ANXA9, OR5P2,
KRTDAP, ALG3, WARS1, USH2A, LOC100130815, CACNG5, CBR1, DNAH17, SLN, PRKAA1, RAB30, STK26, EMG1, C3orf18, NCK1, ZNF524, BRMS1, LOC730236, LINC00158, AGFG2, DNAH3, RETREG3, SLC6A6, EOLA2, FUT2BP,
NMD3, USB1, PTPN22, C21orf91-OT1, CD300A, SLITRK2, PLBD2, IER2, POLR3E, SLC2A11, LEMD1, MAGEC3, QNG1, KCTD4, NXNL1, ADGRE2, GPSM3, LOC100129034, CARD9, UTP4, BMP3, CYB5R5, SPMAP1, LOC100131691, MLANA,
PLA2G10, FOXE3, WNT4, SCN7A, OGT, TMEM204, TFF2, SLC38A4, NUP93
